# resistance to chemicals: decreased (nikkomycin Z)

Organism: Candida albicans SC5314
Source: Candida Genome Database phenotype annotations

Genes whose perturbation gives this phenotype (10):
- BGL2 (glucan 1,3-beta-glucosidase): null, homozygous diploid, classical genetics PMID:9043114
- CHS7 (Chs7p): null, homozygous diploid, classical genetics PMID:16079341
- HXK1 (hexokinase 1): null, homozygous diploid, classical genetics PMID:23341961
- MKC1 (mitogen-activated serine/threonine-protein kinase): null, homozygous diploid, classical genetics PMID:9493378
- MNN9 (mannosyltransferase complex subunit): null, homozygous diploid, classical genetics PMID:10672182
- PHR1 (Phr1p): null, homozygous diploid, classical genetics PMID:9422607
- PMT1 (dolichyl-phosphate-mannose-protein mannosyltransferase): null, homozygous diploid, classical genetics PMID:10672182
- SAP9 (aspartyl protease): null, homozygous diploid, classical genetics PMID:16269404
- TOR1 (phosphatidylinositol kinase-related protein kinase): reduction of function, heterozygous diploid, classical genetics, repressing conditions (+doxycycline) PMID:35687592
- VPS28 (ESCRT-I subunit protein): null, homozygous diploid, classical genetics PMID:17005841

Parent terms: is a resistance to chemicals: decreased
